MP:0003648 abnormal radial glial cell morphology
Mus musculus, Enrichr library MGI Mammalian Phenotype 2017

Set type: genes associated with a phenotype

Genes (10):
Adgrg1, Eml1, Foxc1, Foxp2, Gli3, Itgb8, Lamc1, Neurog2, Plxnb2, Rora
